Organism: Caenorhabditis elegans
Source: Gene Ontology annotations
Aspect: molecular function
Evidence codes: IEA electronic annotation; ISS sequence or structural similarity

Genes annotated directly (1):
- ndx-9 (NAD(+) diphosphatase;NAD-capped RNA hydrolase ndx-9): enables, ISS; IEA

GO term: RNA NAD-cap (NMN-forming) hydrolase activity
Catalysis of the reaction: a 5'-end NAD+-phospho-ribonucleoside in mRNA + H2O = a 5'-end phospho-adenosine-phospho-ribonucleoside in mRNA + beta-nicotinamide D-ribonucleotide + 2 H+.
Identifier: GO:0110153
Parent terms: is a pyrophosphatase activity; is a catalytic activity, acting on RNA
